Organism: Homo sapiens
Source: Harmonizome dataset HMDB Metabolites of Enzymes
Set type: metabolite
Association: protein-metabolite associations by manual literature curation
Measurement: association by literature curation

Genes (34):
APOA1, APOA4, APOA5, APOB, APOC3, APOE, CD36, CEL, CES1, CETP, CPT1A, CPT1B, CPT2, DGAT1, DGAT2, LIPA, LIPC, LIPE, LIPF, LIPG, LPL, MGLL, MOGAT1, MOGAT2, MOGAT3,
MTTP, P4HB, PLB1, PNLIP, PNLIPRP1, PNLIPRP2, PNPLA3, PNPLA4, SLC27A1

Set: TG(18:3(9Z,12Z,15Z)/24:0/20:4(8Z,11Z,14Z,17Z))
Link: http://www.hmdb.ca/metabolites/HMDB55192
